GO term: division septum assembly
Species: Saccharomyces cerevisiae S288C
Database: Gene Ontology annotations
Description: The assembly and arrangement of a septum that spans the plasma membrane interface between progeny cells following cytokinesis. The progeny cells that form a division septum are not able to exchange intracellular material.
Identifier: GO:0000917
Synonyms: division septum formation; formation of division septum
Parent terms: is a cell septum assembly
Child terms with annotated genes: mitotic division septum assembly (5)
Aspect: biological process
Evidence codes: IBA biological aspect of ancestor; IMP mutant phenotype

Genes annotated directly (7):
- BNI4 (Bni4p): involved in, IMP PMID:15470103
- CDC11 (septin CDC11): involved in, IBA
- DBF20 (serine/threonine-protein kinase DBF20): involved in, IMP PMID:17005296
- MNN10 (alpha-1,6-mannosyltransferase): involved in, IMP PMID:16034811
- RGL1 (Rgl1p): involved in, IBA
- SHS1 (septin SHS1): involved in, IMP PMID:17603111; IBA
- SPR28 (septin SPR28): involved in, IBA

Further genes annotated to more specific terms (5):
HOF1, CYK3, MYO1, AIM44, INN1
